regulation of stem cell division (GO:2000035)
Mus musculus, miEAA, GO Annotations indirect mature

microRNAs (51):
mmu-miR-7b-5p, mmu-miR-669f-3p, mmu-miR-466c-3p, mmu-miR-1897-3p, mmu-miR-134-5p, mmu-miR-669m-3p, mmu-miR-466f-3p, mmu-miR-1199-5p, mmu-miR-466i-5p, mmu-miR-329-3p, mmu-miR-3475-3p, mmu-miR-466d-3p, mmu-miR-1902, mmu-miR-467g, mmu-miR-495-3p, mmu-miR-493-3p, mmu-miR-466a-3p, mmu-miR-466d-5p, mmu-miR-466p-3p, mmu-miR-470-5p, mmu-miR-546, mmu-miR-296-5p, mmu-miR-327, mmu-miR-362-5p, mmu-miR-3089-5p,
mmu-miR-467f, mmu-miR-410-3p, mmu-miR-466i-3p, mmu-miR-5133, mmu-miR-139-5p, mmu-miR-3065-5p, mmu-miR-490-3p, mmu-miR-362-3p, mmu-miR-344e-3p, mmu-miR-425-5p, mmu-miR-297b-3p, mmu-miR-5114, mmu-miR-146a-5p, mmu-miR-297b-5p, mmu-miR-466l-3p, mmu-miR-466b-3p, mmu-miR-466n-3p, mmu-miR-466l-5p, mmu-miR-7a-5p, mmu-miR-1192, mmu-miR-466e-3p, mmu-miR-363-5p, mmu-miR-146b-5p, mmu-miR-344d-3p, mmu-miR-122-5p,
mmu-miR-466k
